Organism: Drosophila melanogaster
Source: Alliance of Genome Resources disease annotations
Evidence codes: IEA electronic annotation

Associated genes (1):
- Hr38 (Hormone receptor-like in 38): implicated via orthology, IEA based on NR4A3 (Hsa)

Disease: extraskeletal myxoid chondrosarcoma
A chondrosarcoma that is located in exclusively soft tissue and that is characterized by the presence of chondroblast-like cells in a myxoid stroma and a multinodular growth pattern.
Identifier: DOID:4549
Synonyms: EMC; extraosseous chondrosarcoma; myxoid extraosseous chondrosarcoma; TAF15-RELATED CONDITION
Parent terms: is a chondrosarcoma
